Organism: Caenorhabditis elegans
Source: Alliance of Genome Resources disease annotations
Evidence codes: IEA electronic annotation

Associated genes (1):
- acdh-13 (Acyl-CoA dehydrogenase family member 9, mitochondrial): implicated via orthology, IEA based on ACAD9 (Hsa), Acad9 (Mmu), Egm (Dme)

Disease: nuclear type mitochondrial complex I deficiency 20
A nuclear type mitochondrial complex I deficiency characterized by infantile onset of acute metabolic acidosis, hypertrophic cardiomyopathy, and muscle weakness associated with deficiency of mitochondrial complex I activity in muscle, liver, and fibroblasts that has material basis in homozygous or compound heterozygous mutation in the ACAD9 gene on chromosome 3q21.3.
Identifier: DOID:0112072
Synonyms: ACAD9 deficiency; ACAD9-RELATED CONDITION; ACAD9-RELATED DISORDERS; Acyl-CoA dehydrogenase 9 deficiency; deficiency of acyl-CoA dehydrogenase family, member 9; MC1DN20
Parent terms: is a autosomal recessive disease; is a nuclear type mitochondrial complex I deficiency; is a hypertrophic cardiomyopathy; is a Acidoses; is a Muscle Weakness; is a amino acid metabolic disorder
